Organism: Homo sapiens
Source: Harmonizome dataset GO Biological Process Annotations 2015
Set type: biological process

Genes (338):
ACE, ACE2, ADAMTS12, ADAMTS9, AGAP3, AKT1, AMBP, AMFR, ANAPC1, ANAPC10, ANAPC11, ANAPC2, ANAPC4, ANAPC5, ANAPC7, APC, APOB, APOE, ARRB1, ARRB2, ATG7, ATM, ATXN3, ATXN3L, AURKA,
AURKB, AXIN1, BFAR, BIRC2, BMAL1, BNIP3, BNIP3L, BTRC, BUB1B, BUB3, CCNB1, CCNF, CDC16, CDC20, CDC23, CDC26, CDC27, CDC34, CDK1, CDK2, CHEK2, CIT, CLN3, CLN5, CLN6,
CLN8, CLOCK, CPA2, CRBN, CUL1, CUL3, CUL4A, DAB2IP, DDB1, DDIT3, DENND3, DERL1, DERL2, DERL3, DNAJB9, DNAJC10, ECPAS, ECRG4, EDEM1, EDEM3, ELANE, ENC1, ENPEP, ERCC8, ERLIN1,
ERLIN2, FAF1, FBXL15, FBXL19, FBXL2, FBXL3, FBXL5, FBXL7, FBXO2, FBXO31, FBXO4, FBXO45, FBXO5, FBXO6, FBXO9, FBXW11, FBXW5, FBXW7, FBXW9, FOXRED2, FZR1, GPC1, GSK3A, HECTD3, HPSE,
HSP90B1, HSPA5, HTRA2, IDE, JKAMP, KAT5, KCTD10, KCTD13, KEAP1, KIF14, KLHL20, KLHL42, KLK4, LDLR, LNPEP, LRSAM1, LYPLA1, LYPLAL1, MAD2L1, MAGEC2, MAN1B1, MANBA, MMP20, MMP3, MTA1,
MTOR, NEDD4L, NEK2, NEU4, NFE2L2, NGLY1, NHLRC1, NPLOC4, NR1D1, NSFL1C, OGA, OS9, P2RX7, PCBP2, PCNP, PCSK9, PJA1, PLK1, PMAIP1, PML, PPP2CB, PPP2R5C, PPT1, PRKN, PRPF19,
PRSS16, PSMA1, PSMA2, PSMA3, PSMA4, PSMA5, PSMA6, PSMA7, PSMA8, PSMB1, PSMB10, PSMB11, PSMB2, PSMB3, PSMB4, PSMB5, PSMB6, PSMB7, PSMB8, PSMB9, PSMC1, PSMC2, PSMC3, PSMC4, PSMC5,
PSMC6, PSMD1, PSMD10, PSMD11, PSMD12, PSMD13, PSMD14, PSMD2, PSMD3, PSMD4, PSMD5, PSMD6, PSMD7, PSMD8, PSMD9, PSME1, PSME2, PSME3, PSME4, PSMF1, PTTG1, RAB12, RAB7A, RAD23A, RAD23B,
RBCK1, RBX1, RFFL, RHBDD1, RIPK1, RNF103, RNF121, RNF126, RNF175, RNF187, RNF216, RNF34, RNF4, RNF41, RNF5, RPS27A, SDF2L1, SEC61B, SEL1L, SELENOS, SIAH1, SIAH2, SIRT1, SIRT2, SKP1,
SKP2, SMURF1, SOCS6, SPATA18, SPOP, SPOPL, STT3B, STUB1, SYVN1, TBL1X, TBL1XR1, TMEM67, TNFAIP1, TOPORS, TOR1A, TPP1, TRAF2, TRIM13, TRIM24, TRIM38, TRIM63, TRIM9, UBA52, UBB, UBC,
UBE2A, UBE2B, UBE2C, UBE2D1, UBE2D3, UBE2E1, UBE2G1, UBE2G2, UBE2I, UBE2J1, UBE2J2, UBE2K, UBE2R2, UBE2S, UBE2U, UBE2W, UBE4B, UBXN1, UBXN11, UBXN2A, UBXN2B, UBXN8, UCHL1, UCHL3, UFD1,
USE1, USP1, USP10, USP11, USP13, USP14, USP15, USP16, USP17L10, USP17L11, USP17L12, USP17L13, USP17L17, USP17L18, USP17L19, USP17L2, USP17L20, USP17L21, USP17L22, USP17L5, USP18, USP19, USP2, USP20, USP21,
USP22, USP24, USP25, USP26, USP28, USP29, USP3, USP30, USP31, USP32, USP33, USP34, USP35, USP36, USP37, USP38, USP4, USP40, USP42, USP43, USP44, USP45, USP47, USP48, USP49,
USP51, USP6, USP7, USP8, USP9X, USP9Y, VCP, WFS1, WWP1, WWP2, WWTR1, YOD1, ZNRF1

Set: protein catabolic process
The chemical reactions and pathways resulting in the breakdown of a protein by the destruction of the native, active configuration, with or without the hydrolysis of peptide bonds. (Gene Ontology, GO_0030163)
Link: http://amigo.geneontology.org/amigo/term/GO:0030163
